GO term: acylglycerone-phosphate reductase (NADP+) activity
Species: Canis lupus familiaris
Database: Gene Ontology annotations
Description: Catalysis of the reaction: 1-hexadecanoyl-sn-glycero-3-phosphate + NADP+ = 1-hexadecanoylglycerone 3-phosphate + H+ + NADPH.
Identifier: GO:0000140
Synonyms: 1-acyldihydroxyacetone-phosphate reductase activity
Parent terms: is a oxidoreductase activity, acting on the CH-OH group of donors, NAD or NADP as acceptor
Aspect: molecular function
Evidence codes: IEA electronic annotation

Genes annotated directly (1):
- DHRS7B (dehydrogenase/reductase 7B): enables, IEA
